19861896-Table1
Homo sapiens, Harmonizome dataset GeneSigDB Published Gene Signatures

Study: PMID:19861896
Link: http://genesigdb.org/genesigdb/signaturedetail.jsp?signatureId=19861896-Table1
Set type: PubMedID
Association: gene-PubMedID associations by PubMedID of publication reporting gene signature
Measurement: association by data aggregation

Genes (48):
ADIRF, ANAPC16, CA2, CAPN1, CCN2, CCND1, CDH2, CDK2AP1, CTNND2, CXXC5, CYB5A, CYP21A2, DHRS3, DSP, EGFLAM, FABP7, FGL2, GAS1, GFAP, GPM6A, GPM6B, GPR17, HYAL1, IL27RA, LAPTM4A,
LHX2, MEGF6, MRGPRF, MT2A, NCAM2, NEK6, NFATC3, NUDT1, OAT, OMD, PDE4B, PDGFD, PIGT, PLK1, PPARGC1A, PRELP, PTPRZ1, RARRES2, SH3GL3, SMARCD3, TEK, USP25, ZMYM6
